MP:0000030 abnormal tympanic ring morphology
Mus musculus, Enrichr library MGI Mammalian Phenotype 2017

Set type: genes associated with a phenotype

Genes (16):
Bmper, Chrd, Efnb1, Fbln1, Fgf9, Fgfr1, Gas1, Hand2, Hoxa1, Tbx1, Nabp2, Nkx3-2, Osr2, Tcof1, Tshz1, Wdr19
